invasive growth: absent
Saccharomyces cerevisiae S288C, Saccharomyces Genome Database phenotype annotations

Penetration of cells into a solid substrate during filamentous growth.

Child terms with annotated genes: invasive growth: absent (sodium chloride) (1)

Genes whose perturbation gives this phenotype (322):
- TOS4: null, systematic mutation set PMID:17989363
- YNL184C: null, systematic mutation set PMID:17989363
- RIM1: null, systematic mutation set PMID:17989363
- EEB1: null, systematic mutation set PMID:17989363
- NOG2: null, systematic mutation set PMID:17989363
- CPS1: null, systematic mutation set PMID:17989363
- ELP4 (Elongator subunit ELP4): null, systematic mutation set PMID:25009170
- MCM2: null, systematic mutation set PMID:17989363
- BDF1: null, systematic mutation set PMID:17989363
- ANK1: null, systematic mutation set PMID:17989363
- SMU2: null, systematic mutation set PMID:17989363
- FMP25: null, systematic mutation set PMID:17989363
- PUF4: null, systematic mutation set PMID:17989363
- SKG1 (Skg1p): null, systematic mutation set PMID:17989363
- FIT2: null, systematic mutation set PMID:17989363
- RIM9: null, systematic mutation set PMID:17989363
- YLR112W: null, systematic mutation set PMID:17989363
- SMK1: null, systematic mutation set PMID:17989363
- PEA2: null, systematic mutation set PMID:17989363
- PDE2: null, systematic mutation set PMID:17989363
- UTP10: null, systematic mutation set PMID:17989363
- MIT1: null, classical genetics PMID:22984072
- YNL019C: overexpression, systematic mutation set PMID:17989363
- PEP12: unspecified, systematic mutation set PMID:17989363
- NOT5: null, systematic mutation set PMID:17989363
- AVO2: null, systematic mutation set PMID:17989363
- PTC7: null, systematic mutation set PMID:17989363
- NUP159: null, systematic mutation set PMID:17989363
- IZH3: overexpression, systematic mutation set PMID:17989363
- SPO75 (Spo75p): null, systematic mutation set PMID:17989363
- DRN1: null, systematic mutation set PMID:25009170
- SSH4: overexpression, systematic mutation set PMID:17989363
- YEL075C: null, systematic mutation set PMID:17989363
- CYS3: unspecified, classical genetics PMID:17989363
- RIM8: null, systematic mutation set PMID:17989363; null, systematic mutation set PMID:25009170
- HOS4: null, systematic mutation set PMID:17989363
- PRM6: null, systematic mutation set PMID:17989363
- STI1: null, systematic mutation set PMID:25009170
- FTR1: null, systematic mutation set PMID:17989363
- YHR033W: null, systematic mutation set PMID:17989363
- RIM101: null, classical genetics PMID:22984072; null, systematic mutation set PMID:25009170
- AIP1: overexpression, systematic mutation set PMID:17989363
- TIP41: null, systematic mutation set PMID:17989363
- RAS2: null, systematic mutation set PMID:17989363; null, systematic mutation set PMID:25009170
- RPL18B: null, systematic mutation set PMID:17989363
- AVT1: null, systematic mutation set PMID:25009170
- PAU4: null, systematic mutation set PMID:17989363
- RPS9A (40S ribosomal protein uS4 RPS9A): overexpression, systematic mutation set PMID:17989363
- MKS1: null, systematic mutation set PMID:17989363; overexpression, systematic mutation set PMID:17989363
- YAR066W: null, systematic mutation set PMID:17989363
- SNF8: null, systematic mutation set PMID:25009170
- AIM44: overexpression, systematic mutation set PMID:17989363
- IZH2: overexpression, systematic mutation set PMID:17989363
- MLG1 (putative acyltransferase): null, systematic mutation set PMID:17989363
- YDR514C: null, systematic mutation set PMID:17989363
- CDC25: null, systematic mutation set PMID:17989363
- ACB1: null, systematic mutation set PMID:17989363
- PPX1: null, systematic mutation set PMID:17989363
- RMI1 (Rmi1p): null, systematic mutation set PMID:17989363
- UTP25: null, systematic mutation set PMID:17989363
- YJR028W: null, systematic mutation set PMID:17989363
- FLO9: null, systematic mutation set PMID:17989363
- HDA2: null, systematic mutation set PMID:17989363
- ECM21: overexpression, systematic mutation set PMID:17989363
- PRP42: null, systematic mutation set PMID:17989363
- PDR11: null, systematic mutation set PMID:17989363
- YEL045C: null, systematic mutation set PMID:17989363
- RPL14B: null, systematic mutation set PMID:17989363
- CYK3: null, systematic mutation set PMID:17989363
- CBF2: null, systematic mutation set PMID:17989363
- MMF1: null, systematic mutation set PMID:17989363
- SPO11: null, systematic mutation set PMID:17989363
- PSK2: null, systematic mutation set PMID:17989363
- RHO3 (Rho family GTPase RHO3): null, systematic mutation set PMID:25009170
- TMN3: null, classical genetics PMID:18178563
- DAL81: null, systematic mutation set PMID:17989363
- PEX25: null, systematic mutation set PMID:25009170
- RBD2: null, systematic mutation set PMID:17989363
- PDR5: null, systematic mutation set PMID:17989363
- MCM16: null, systematic mutation set PMID:17989363
- MSK1 (lysine--tRNA ligase MSK1): null, systematic mutation set PMID:17989363; overexpression, systematic mutation set PMID:17989363
- YEL073C: null, systematic mutation set PMID:17989363
- CDH1: null, systematic mutation set PMID:17989363
- IDH2: null, systematic mutation set PMID:25009170
- RBK1: null, systematic mutation set PMID:25009170
- MHO1: overexpression, systematic mutation set PMID:17989363; overexpression, classical genetics PMID:22412880
- CRN1: null, systematic mutation set PMID:17989363
- TOF2: null, systematic mutation set PMID:17989363
- YOR268C: null, systematic mutation set PMID:17989363
- YTA7: null, systematic mutation set PMID:17989363
- KIC1 (putative serine/threonine protein kinase KIC1): null, systematic mutation set PMID:17989363
- LDB19: null, systematic mutation set PMID:17989363
- SPA2 (Spa2p): null, systematic mutation set PMID:17989363
- RPO41: null, systematic mutation set PMID:17989363
- CLA4: null, systematic mutation set PMID:17989363
- MEF2: null, systematic mutation set PMID:17989363
- NDE1: null, systematic mutation set PMID:17989363
- QCR9 (ubiquinol--cytochrome-c reductase subunit 9): null, systematic mutation set PMID:17989363
- MGM101: null, systematic mutation set PMID:17989363
- YIR042C: null, systematic mutation set PMID:17989363
- SUR1: null, systematic mutation set PMID:17989363
- PWP2: null, systematic mutation set PMID:17989363
- PEP5 (tethering complex subunit PEP5): null, systematic mutation set PMID:25009170
- NCS2: overexpression, systematic mutation set PMID:17989363
- RGT2: overexpression, systematic mutation set PMID:17989363
- MMM1: null, systematic mutation set PMID:17989363
- YRO2: null, systematic mutation set PMID:17989363
- IMP4: overexpression, systematic mutation set PMID:17989363
- PPE1: null, systematic mutation set PMID:17989363
- ROM1: null, systematic mutation set PMID:17989363
- FMP10: null, systematic mutation set PMID:25009170
- YGR050C: null, systematic mutation set PMID:17989363
- FUR1: null, systematic mutation set PMID:17989363
- KEL2: null, systematic mutation set PMID:17989363
- BUD2: null, systematic mutation set PMID:17989363
- FLO11: null, classical genetics PMID:12150916; null, classical genetics PMID:16618799; overexpression, classical genetics PMID:17233763; 3 more
- DFG16: null, classical genetics PMID:9055077
- FYV8: overexpression, systematic mutation set PMID:17989363
- SNZ2: overexpression, systematic mutation set PMID:17989363
- FEX2 (fluoride transporter): null, systematic mutation set PMID:17989363
- MAF1: overexpression, systematic mutation set PMID:17989363
- STE12: unspecified, classical genetics PMID:10637301; null, classical genetics PMID:22984072
- ELP2: null, systematic mutation set PMID:17989363
- ATP14: null, systematic mutation set PMID:17989363
- SBA1: null, systematic mutation set PMID:17989363
- VAC7: overexpression, systematic mutation set PMID:17989363
- MDM30: null, systematic mutation set PMID:17989363
- YAP5: null, systematic mutation set PMID:17989363
- YDR444W: null, systematic mutation set PMID:17989363
- YOR343C: null, systematic mutation set PMID:17989363
- MRH4: null, systematic mutation set PMID:17989363
- TPK2: null, classical genetics, rich medium PMID:9811878; null, classical genetics PMID:12150916; null, systematic mutation set PMID:17989363
- EFM4: null, systematic mutation set PMID:17989363
- HAP4: null, systematic mutation set PMID:17989363
- TRM9: null, systematic mutation set PMID:17989363
- PHO12: null, systematic mutation set PMID:17989363
- NMA1: null, systematic mutation set PMID:17989363
- NPR1: null, systematic mutation set PMID:25009170
- PMA2 (H(+)-exporting P2-type ATPase PMA2): null, systematic mutation set PMID:17989363
- GPA2: null, classical genetics PMID:12150916; null, systematic mutation set PMID:17989363
- PUS5: null, systematic mutation set PMID:17989363
- YOR300W: null, systematic mutation set PMID:17989363
- ENV7: overexpression, systematic mutation set PMID:17989363
- YDR133C: null, systematic mutation set PMID:17989363
- AIM2: overexpression, systematic mutation set PMID:17989363
- MCM7: null, systematic mutation set PMID:17989363
- MCP1: null, systematic mutation set PMID:17989363
- VID30: null, systematic mutation set PMID:17989363
- HSP31: null, systematic mutation set PMID:17989363
- BDH1: overexpression, systematic mutation set PMID:17989363
- KAP123: null, systematic mutation set PMID:17989363
- RGT1: null, systematic mutation set PMID:25009170
- ATG32: null, systematic mutation set PMID:17989363
- SRP1: null, systematic mutation set PMID:17989363
- YND1: null, systematic mutation set PMID:17989363
- SPC2: null, systematic mutation set PMID:25009170
- MSB2: null, classical genetics PMID:19439450
- VPS4: null, systematic mutation set PMID:17989363
- STS1 (Sts1p): overexpression, systematic mutation set PMID:17989363
- RSC30: null, systematic mutation set PMID:17989363
- PHO23: null, systematic mutation set PMID:17989363
- YBR116C: null, systematic mutation set PMID:17989363
- RPS27A: null, systematic mutation set PMID:17989363
- LSM3 (U4/U6-U5 snRNP complex subunit LSM3): null, systematic mutation set PMID:17989363
- NRM1: null, systematic mutation set PMID:17989363
- VPS25: null, classical genetics PMID:21908597
- MUS81: null, systematic mutation set PMID:25009170
- SWD2: overexpression, systematic mutation set PMID:17989363
- SRP101: null, systematic mutation set PMID:25009170
- FIG4: null, systematic mutation set PMID:17989363
- MST1: null, systematic mutation set PMID:17989363
- ICT1: null, systematic mutation set PMID:25009170
- STB6 (Stb6p): null, systematic mutation set PMID:25009170
- CDC55: null, systematic mutation set PMID:17989363
- TCP1 (chaperonin-containing T-complex alpha subunit TCP1): null, systematic mutation set PMID:17989363
- MNN5: null, systematic mutation set PMID:17989363
- SOK1: overexpression, systematic mutation set PMID:17989363
- ANB1: null, systematic mutation set PMID:17989363
- TRM2 (tRNA (uracil(54)-C(5))-methyltransferase): overexpression, systematic mutation set PMID:17989363
- TIF6: null, systematic mutation set PMID:17989363
- PPN2: null, systematic mutation set PMID:17989363
- MSM1: null, classical genetics PMID:10637301
- PHD1: null, systematic mutation set PMID:17989363
- EPO1: null, systematic mutation set PMID:17989363
- RPO21: null, systematic mutation set PMID:17989363
- PGK1 (phosphoglycerate kinase): null, systematic mutation set PMID:17989363
- STM1: null, systematic mutation set PMID:17989363
- RPP0: null, systematic mutation set PMID:17989363
- MFG1: null, classical genetics PMID:22984072; null, systematic mutation set PMID:25009170
- HXT4: null, systematic mutation set PMID:17989363
- EFT1: null, systematic mutation set PMID:17989363
- VTS1: overexpression, systematic mutation set PMID:17989363
- SNF11: null, systematic mutation set PMID:17989363
- SEC18: overexpression, systematic mutation set PMID:17989363
- GEP3: null, systematic mutation set PMID:17989363
- CCT7 (chaperonin-containing T-complex subunit CCT7): overexpression, systematic mutation set PMID:17989363
- RGI2: null, systematic mutation set PMID:17989363
- YMR135W-A: null, systematic mutation set PMID:17989363
- GPR1: null, classical genetics PMID:12150916; null, systematic mutation set PMID:17989363
- WHI2: null, systematic mutation set PMID:17989363
- RER2: null, systematic mutation set PMID:17989363
- STE20: null, classical genetics PMID:8001818; null, classical genetics, complete absence of haploid invasive growth PMID:37958899
- YGR122W: null, classical genetics PMID:22984072
- LAP3: overexpression, systematic mutation set PMID:17989363
- CIN1: null, systematic mutation set PMID:17989363
- MRPL32: null, systematic mutation set PMID:25009170
- CBK1: null, systematic mutation set PMID:17989363
- SNO4: null, systematic mutation set PMID:17989363
- YHK8: overexpression, systematic mutation set PMID:17989363
- RPS26A: null, systematic mutation set PMID:17989363
- GUS1: null, systematic mutation set PMID:17989363
- YER189W: null, systematic mutation set PMID:17989363
- ARC1: null, systematic mutation set PMID:17989363
- MSS11: null, classical genetics PMID:22384390; null, systematic mutation set PMID:25009170
- CHD1: unspecified, classical genetics PMID:10637301
- UBA4: null, classical genetics PMID:22043304
- REB1: null, systematic mutation set PMID:17989363
- YCR006C: null, systematic mutation set PMID:17989363
- GLN1: null, systematic mutation set PMID:17989363
- MDM10 (Mdm10p): null, systematic mutation set PMID:17989363
- KAR5: null, systematic mutation set PMID:25009170
- GTR1: null, systematic mutation set PMID:17989363
- YLR460C: null, systematic mutation set PMID:17989363
- YGR273C: null, systematic mutation set PMID:17989363
- ATG16 (Atg16p): null, systematic mutation set PMID:17989363
- KNS1: null, systematic mutation set PMID:17989363
- KGD4: null, systematic mutation set PMID:17989363
- SUV3: null, systematic mutation set PMID:17989363
- BUD14: null, systematic mutation set PMID:17989363
- PRY1: null, systematic mutation set PMID:17989363
- SSN8: null, systematic mutation set PMID:17989363
- VPS28: null, classical genetics PMID:21908597
- COA1: null, systematic mutation set PMID:17989363
- OPI3: null, systematic mutation set PMID:17989363
- RAD27 (multifunctional nuclease RAD27): null, systematic mutation set PMID:17989363
- RPL20B: null, systematic mutation set PMID:17989363
- SPC110: null, systematic mutation set PMID:17989363
- YJL195C: null, systematic mutation set PMID:17989363
- MSN2: null, systematic mutation set PMID:17989363
- YDR278C: null, systematic mutation set PMID:17989363
- ASC1: null, classical genetics, amino acid starvation, similar results obtained upon glucose limitation; reversed by expression of FLO11 PMID:17704055
- CLD1: null, systematic mutation set PMID:17989363
- CHS2 (chitin synthase CHS2): null, systematic mutation set PMID:17989363
- SLI1: overexpression, systematic mutation set PMID:17989363
- YML009C-A: null, systematic mutation set PMID:17989363
- SLK19: null, systematic mutation set PMID:17989363
- PEX12: overexpression, systematic mutation set PMID:17989363
- APQ12: null, systematic mutation set PMID:17989363
- APJ1 (Apj1p): null, systematic mutation set PMID:17989363
- MSN1: null, systematic mutation set PMID:17989363
- MSW1 (tryptophan--tRNA ligase MSW1): null, systematic mutation set PMID:17989363; overexpression, systematic mutation set PMID:17989363
- HTA1: null, systematic mutation set PMID:17989363
- YCL042W: null, systematic mutation set PMID:17989363
- YBL055C: null, systematic mutation set PMID:17989363
- BRE5: null, systematic mutation set PMID:17989363
- PEX28: null, systematic mutation set PMID:17989363
- ATG9: null, systematic mutation set PMID:25009170
- YGR161W-A: null, systematic mutation set PMID:17989363
- INH1: null, systematic mutation set PMID:17989363
- TFC3: null, systematic mutation set PMID:17989363
- VPS20: null, classical genetics PMID:21908597; null, classical genetics PMID:22984072
- UBR1: null, systematic mutation set PMID:17989363
- BCD1: unspecified, systematic mutation set PMID:17989363
- YOX1 (Yox1p): null, systematic mutation set PMID:17989363
- FIS1: null, systematic mutation set PMID:17989363
- ASG1: null, systematic mutation set PMID:25009170
- VHR2: null, systematic mutation set PMID:17989363
- MAK21: null, systematic mutation set PMID:17989363
- YDR262W: null, systematic mutation set PMID:17989363
- IFM1: null, systematic mutation set PMID:17989363
- UTP5: null, systematic mutation set PMID:17989363
- RGM1: null, systematic mutation set PMID:17989363
- RPS19B: null, systematic mutation set PMID:17989363
- POG1: null, systematic mutation set PMID:17989363
- EAF3: null, systematic mutation set PMID:17989363
- DBP3: null, systematic mutation set PMID:17989363
- MGR1: null, systematic mutation set PMID:17989363
- EMP65: null, systematic mutation set PMID:17989363
- RIM13: null, systematic mutation set PMID:17989363
- NPR3: null, systematic mutation set PMID:17989363
- BUD22: overexpression, systematic mutation set PMID:17989363
- KEL1: null, systematic mutation set PMID:17989363
- KIN2 (serine/threonine protein kinase KIN2): null, systematic mutation set PMID:17989363
- HIR2: null, systematic mutation set PMID:17989363
- NCP1: null, classical genetics PMID:17895367; null, systematic mutation set PMID:25009170
- YNL092W: null, systematic mutation set PMID:17989363
- RPS1A: overexpression, systematic mutation set PMID:17989363
- PRM4: null, systematic mutation set PMID:17989363
- AST2: null, systematic mutation set PMID:17989363
- FLO8: null, classical genetics PMID:8913742; null, systematic mutation set PMID:17989363; null, classical genetics PMID:22984072; 1 more
- HST2 (histone deacetylase HST2): null, systematic mutation set PMID:17989363
- TEC1: null, systematic mutation set PMID:17989363; null, classical genetics PMID:22984072; null, systematic mutation set PMID:25009170
- AMN1: null, systematic mutation set PMID:17989363
- EKI1: null, systematic mutation set PMID:17989363
- RPL12A: null, systematic mutation set PMID:17989363
- DMA1: null, systematic mutation set PMID:17989363
- MRX3: null, systematic mutation set PMID:17989363
- FSH2: null, systematic mutation set PMID:17989363
- RPL34A: null, systematic mutation set PMID:17989363
- MOT3: overexpression, systematic mutation set PMID:17989363
- SPT6: null, systematic mutation set PMID:17989363
- TOM70: null, systematic mutation set PMID:25009170
- PRP22: null, systematic mutation set PMID:17989363
- COS6: null, systematic mutation set PMID:17989363
- SIR4: null, systematic mutation set PMID:17989363
- FMC1: null, systematic mutation set PMID:17989363
- LTO1: overexpression, systematic mutation set PMID:17989363
- YOL107W: null, systematic mutation set PMID:17989363
- CIN4: null, systematic mutation set PMID:17989363
- GIC2 (Gic2p): null, classical genetics, absence of invasive growth using the plate wash assay PMID:32079658
- SIN4: null, systematic mutation set PMID:17989363
- ATG22: null, systematic mutation set PMID:17989363
- EFB1: null, systematic mutation set PMID:17989363
- YIM1: null, systematic mutation set PMID:17989363
- TSA1: overexpression, systematic mutation set PMID:17989363
- GLN3: null, systematic mutation set PMID:17989363
- TOM5: null, systematic mutation set PMID:25009170
- MDJ1: null, systematic mutation set PMID:17989363
- YHL049C: null, systematic mutation set PMID:17989363
- UTP7: null, systematic mutation set PMID:17989363
- SRO7: null, systematic mutation set PMID:17989363
- BOI2: null, systematic mutation set PMID:17989363

Further genes annotated to more specific terms (1):
ENA1
